Organism: Mus musculus
Source: Gene Ontology annotations
Aspect: molecular function
Evidence codes: IEA electronic annotation; ISO sequence orthology; ISS sequence or structural similarity

Genes annotated directly (2):
- Impa1 (inositol (myo)-1(or 4)-monophosphatase 1): enables, ISS; IEA; ISO
- Impa2 (inositol monophosphatase 2): enables, ISS; IEA; ISO

GO term: glycerol-2-phosphatase activity
Catalysis of the reaction: glycerol 2-phosphate + H2O = glycerol + phosphate.
Identifier: GO:0047954
Parent terms: is a phosphatase activity
